# M16.59

Organism: Homo sapiens
Source: BloodGen3 blood transcription modules
Method: co-expression across 16 blood transcriptome conditions

Genes (38):
ABCG1, ARHGAP12, ATL2, BCAP29, BEND4, CCNL1, CELA1, DUSP11, DUSP2, ENOX2, GATD1, GSAP, HEATR3, LOC644934, LOC650646, LOC651816, LOC727761, HS.570189, MAPK7, METTL23, MYL5, NAALADL1, NIPSNAP1, PLAAT3, RAB28,
RAD51C, RANBP6, RBM18, RPS26P11, RPS26P47, RPUSD1, RRN3, SPRED1, SRSF10, UBE2D4, USP47, WDR91, ZNF609

Module aggregate: A6
